Gene set: TG(20:0/22:4(7Z,10Z,13Z,16Z)/20:5(5Z,8Z,11Z,14Z,17Z))
Species: Homo sapiens
Database: Harmonizome dataset HMDB Metabolites of Enzymes
Link: http://www.hmdb.ca/metabolites/HMDB46045
Set type: metabolite
Association: protein-metabolite associations by manual literature curation
Measurement: association by literature curation

Genes (34):
- PLB1 (phospholipase B1)
- CEL (carboxyl ester lipase)
- LIPE (lipase E, hormone sensitive type)
- APOA1 (apolipoprotein A1)
- LIPC (lipase C, hepatic type)
- MOGAT1 (monoacylglycerol O-acyltransferase 1)
- SLC27A1 (solute carrier family 27 member 1)
- PNLIPRP1 (pancreatic lipase related protein 1)
- MTTP (microsomal triglyceride transfer protein)
- APOB (apolipoprotein B)
- DGAT1 (diacylglycerol O-acyltransferase 1)
- PNLIP (pancreatic lipase)
- PNLIPRP2 (pancreatic lipase related protein 2 (gene/pseudogene))
- LIPA (lipase A, lysosomal acid type)
- P4HB (prolyl 4-hydroxylase subunit beta)
- PNPLA4 (patatin like domain 4, phospholipase and triacylglycerol lipase)
- MOGAT2 (monoacylglycerol O-acyltransferase 2)
- CPT1A (carnitine palmitoyltransferase 1A)
- LPL (lipoprotein lipase)
- PNPLA3 (patatin like domain 3, 1-acylglycerol-3-phosphate O-acyltransferase)
- LIPF (lipase F, gastric type)
- CD36 (CD36 molecule (CD36 blood group))
- CETP (cholesteryl ester transfer protein)
- APOE (apolipoprotein E)
- DGAT2 (diacylglycerol O-acyltransferase 2)
- APOA5 (apolipoprotein A5)
- CPT2 (carnitine palmitoyltransferase 2)
- MGLL (monoglyceride lipase)
- CPT1B (carnitine palmitoyltransferase 1B)
- CES1 (carboxylesterase 1)
- MOGAT3 (monoacylglycerol O-acyltransferase 3)
- APOC3 (apolipoprotein C3)
- LIPG (lipase G, endothelial type)
- APOA4 (apolipoprotein A4)
